Organism: Mus musculus
Source: MSigDB 2026.2.Mm, GO biological process

Members (15):
- Dpp8 (dipeptidylpeptidase 8)
- Gsdme (gasdermin E)
- Prf1 (perforin 1 (pore forming protein))
- Zdhhc5 (zinc finger, DHHC domain containing 5)
- Casp1 (caspase 1)
- Gsdmd (gasdermin D)
- Ninj1 (ninjurin 1)
- Gzma (granzyme A)
- Zdhhc9 (zinc finger, DHHC domain containing 9)
- Gzmb (granzyme B)
- Aim2 (absent in melanoma 2)
- Gzmc (granzyme C)
- Dpp9 (dipeptidylpeptidase 9)
- Nlrp1a (NLR family, pyrin domain containing 1A)
- Casp4 (caspase 4, apoptosis-related cysteine peptidase)

Set: GOBP_PYROPTOTIC_CELL_DEATH
pyroptotic cell death
Exact source: GO:0141201
